# STAT1 (signal transducer and activator of transcription 1)

Organism: Homo sapiens
Source: ChEA3, ReMap ChIP-seq library
Content: genes near the strongest ChIP-seq peaks of the factor, merged over experiments

Putative targets (1452):
SOCS3, MIR5684, JUNB, IRF1, RN7SL236P, MIDN, CIRBP, MIR4530, ZFP36, PLEKHG2, NINJ1, CIRBP-AS1, PGS1, ATP5F1D, CIMAP1B, TNFRSF1A, TYMP, RN7SL391P, BCL3, IL10RA, SCO2, PRDX2, FPR3, CIITA, TRAF1,
NEAT1, LRRC25, CBARP, FAM174C, KLF6, TNFRSF1B, MIR7846, UBC, MIR5188, PHF19, RHOF, MIR8085, LINC01089, FPR1, SETD1B, MIR3189, TMEM72-AS1, RASSF4, PER1, TNFAIP3, SLAMF7, KLHDC7B, RHOG, RMI2, LINC00677,
TNFAIP2, LCP2, MIR4736, ANXA2R, USP3, RNASEH2A, CCL2, CARD19, CTSB, MIR142, LINC01270, VAMP2, PELATON, CYTH4, FOS, ITGB2-AS1, SOCS1, IGF2R, TSPOAP1, PTPN6, LINC00656, MIR6883, PLEC, HCK, LINC01220,
SSBP4, RNU7-1, RNA5SP482, BHLHE40-AS1, MIR661, BTG2-DT, AGRN, BTG2, C12orf57, IRF2BP2, BCL6, LINC01303, BHLHE40, TNIP1, NOD2, MALAT1, SNX20, MIR23A, MED29, MIR27A, SNORD118, PAF1, MIR24-2, NAB2, FGR,
NEMP1, GPR132, PDE4A, CDC37, TMEM107, PSD, MIR4513, ZBTB7B, IDO2, LINC01353, FBXL15, POLR2E, CARINH, RNU7-45P, TSPOAP1-AS1, CSK, MIR6821, KDM6B, DEPP1, CD48, HCST, NFKBID, LINC00189, PIM3, VAMP5,
BACH1, SH2B3, TYROBP, STAT1, IFIT3, LINC02574, MIR4505, MIR21, CFLAR, RPS16, CUEDC2, SUPT5H, GASAL1, AHNAK, CXCL16, ZMYND15, ITGB2, CMPK2, NQO2, LINC01011, MIR200CHG, RSAD2, ENO3, PFN1, RAC2,
GPX4, MIR3945HG, MIR200C, MED11, RARA-AS1, TRIM7, MIR612, ISG15, MIR4750, MIR3945, MIR141, GRINA, GDF15, ZC3HAV1, MAPKAPK3, CISH, HES4, MIR146B, SH3BP2, RNU6-176P, MIR4632, PTP4A2, ICAM1, DUSP1, ZBTB7A,
SLC25A19, MMP9, STIM1, MGAT1, MIR1181, RN7SL473P, CD274, SIGLEC9, LENEP, IFIT2, BORCS6, CD83, TMEM88, TRIM41, MIR6737, RN7SL600P, MIR4638, IRF8, IER2, STX10, ZNF385A, LRP1, RHOQ, RNU6-927P, ATP6V1E2,
RNU6-450P, CRTC2, SLC25A11, LINC01366, RNU6-487P, TRABD2A, TMSB10, PHF23, RNF167, SRGN, TMBIM1, FOSL2, THEMIS2, RNF181, ATF5, ADPRH, ANKRD13D, CREB3L4, GABARAP, MIR4687, EXOC3L4, IFNGR1, MYADM, IL4I1, SLC16A3,
ARID3A, SLC39A1, NANOS3, NUP62, MNT, SUPT4H1, CASP8, TMSB4X, IKBKE-AS1, MIR4645, EFNA2, VSIR, C10orf105, RTN2, CYB5D1, ADAMTSL4-AS1, RNU6-919P, ITPRIP, SH3BGRL3, CSRNP1, PREX1, EHD1, SCARNA12, MPEG1, MIR6747,
TNP2, GRK2, RN7SL42P, DVL2, MIR5787, MIR6513, ICAM4, KLF16, PTPRJ-AS1, CCDC106, MIR3155A, NCF2, LTBR, CD68, FKBP2, STAT6, EHBP1L1, SNORA67, PNKD, PRKCD, LINC01271, AAMP, ZNF581, SNORD10, KAT8,
SNORA48, ZNF580, TRIP10, LINC01962, NLRP3, GPR108, NR1D1, LINC02205, TSPAN14, RN7SL126P, PPM1N, ATP6V0C, EIF4A1, VASP, LAPTM5, SELPLG, PSAP, MIR6791, PPP1R14B, HES7, ISG20, WDR25, SEMA4A, MIR3960, CDK9,
ACSL1, MCL1, NCAPH2, FLAD1, CFLAR-AS1, MIR4751, SRC, CEBPB-AS1, GNAI2, RN7SKP78, AP3D1, ATXN1, DOT1L, MPDU1, SPAG7, CCL7, MIR6769B, ARHGAP45, BEST2, NIBAN2, WARS1, ICAM5, SH2D3C, SLC6A6, CEBPB,
GPR137, CTDSP1, TMEM132A, RARA, RN7SL63P, IFI6, MIR6787, AKT1S1, LMF2, TBC1D2B, HMGN4, FAM89B, ERCC1, PNKP, SH2D7, CD80, HMOX1, PLAU, FPGS, LINC02288, SLC7A7, OSM, MRPL52, RNF19B, LINC01841,
VEGFB, SLC11A1, LINC01547, EEF1G, SLX9, RNU7-38P, MIR192, TBC1D17, KCNN4, PLCB3, BCKDK, LINC00847, ZSWIM6, MIR6864, GPBAR1, RN7SL798P, MIR194-2, LINC00184, SERPINB6, DNAJC4, INSIG1, MIF4GD, NFKB2, PLA2G6, SAT1,
ABHD17A, ELP5, MIR6865, ADGRE5, KISS1R, CCDC57, HEIH, MIR4647, PRM3, LAMB3, LINC01554, ANPEP, SLC35B2, GRAMD1A, MAFF, ZNRD2, ZNRD2-DT, HSP90AB1, MIR6774, PIK3R5, PHB2, UPK2, ZNF784, TRPT1, S100A5,
RN7SL328P, EMG1, PLEKHO1, PFKFB3, CTDNEP1, AMDHD2, BCL9L, TM4SF5, NUDT22, ZEB2-AS1, SCNN1A, JTB, SIGLEC7, ERF, NABP1, LINC01993, PPM1M, IKBKE, ALOXE3, MIR3188, ITPRIPL2, GLIPR2, MIR548H2, SCN1B, C3,
MIR4487, PLA1A, MIR4257, CCDC9, JUND, SYCE3, DENND4B, TWF2, HIC1, GARIN4, MIR6088, MIR4258, TMEM91, RNF213, RAPGEF1, BBC3, GP1BA, CIC, S100A6, CLCF1, MSL1, RNA5SP478, CYP1B1, MBNL1-AS1, SMG9,
PTTG1IP, FFAR2, NAPSA, CHIT1, GPX1, USP39, VAMP8, PTMA, GGCX, IL1B, NEURL3, FTH1, CKS1B, MIR194-2HG, RASSF5, MIR26B, PRM2, TGFB1, ATN1, S100A3, SHC1, P2RX4, SCAMP4, TMEM150A, KLF9,
MIR324, LINC01063, ARRB1, ADAT3, CALHM6, TXNIP, KCNK7, MMP14, BAD, RHBDF2, KYNU, S100A4, IL40, IL27, PTPRJ, SENP3-EIF4A1, PIM1, IRF2BPL, SLC12A5, MIR6822, ITGAX, CXXC5-AS1, R3HDM4, SYNGR2, BLVRA,
CATIP-AS1, FOSB, SLC12A5-AS1, STOML1, PML, DRC10, TPCN1, PRKCG, TMEM109, CXXC5, RFT1, PIK3CD, SENP3, SPATC1, TPD52L2, PIK3CD-AS1, MIR7848, PRM1, TRIM46, TGM2, ADM, PLXND1, CD14, NRROS, PIGX,
KRTCAP2, RN7SKP239, RCSD1, GSK3A, ADAMTSL4, PARP10, IL21R, BANP, NACC1, STOML2, LINC02068, MEF2D, MIR4492, TICAM1, ACTB, POLD4, MIR1244-1, RN7SL138P, GPR183, TRMT1, MIR212, LINC02362, MUC1, MIR4674, RNU6-949P,
NALT1, DLG4, C10orf95-AS1, NOTCH1, NFKBIE, PPP1R9B, SDC4, CATSPERZ, U2AF2, CXCL8, MIR132, N4BP1, SOX15, CBX4, PIGO, DMXL2, SEMA3B-AS1, SLC39A13, BTBD19, MIR92B, LINC02363, MIR4420, PLGRKT, CFAP58-DT, ESRRA,
LITAF, ZEB2, SEMA3B, AMPD3, PTGER2, LSM4, MIR7152, GLRX, PPP1R15A, RNU5F-1, SUSD6, VKORC1, CFAP58, GPR84, SPI1, USP4, SNORA1B, CASTOR1, KCNK4, FERMT3, MIR3128, MYO1G, SLC15A3, PMAIP1, RNU4ATAC18P,
RN7SL688P, TNRC18, DYNLT4, CIDEB, LTB4R, C10orf95, LTB4R2, ZC3H12A, NFKBIA, MRPL4, ABHD16B, LITATS1, DLEU2, ZNF213-AS1, FPR2, RNA5SP124, DRAM1, RNU6-951P, POLD1, TNFSF10, PTK2B, NDUFS2, MIR6732, DHRS1, NOP9,
ADAMTS4, ZFP36L1, SH3BP5L, MIR3190, MIR3124, ARRB2, SH2D3A, CXCL10, B4GALT1-AS1, ZFP36L2, TRIM35, LINC01126, REXO1, ARID5A, PCBP1-AS1, B4GALT1, PTGIR, S100A11, LRP1-AS, SYS1, PIK3AP1, COTL1, SERPINB9P1, DCST2, DCST1,
MAP3K8, RABGGTA, LINC01888, B4GALT5, SERPINB1, MT1E, MYD88, SNORA9, TLR9, C2CD2L, GGA3, ACADVL, CCDC85B, TNFSF13, CTU1, MT2A, RNU6-560P, MYO1F, MR1, SQSTM1, SYS1-DBNDD2, FIBP, RNU6-1183P, MGAT4B, KLHL6-AS1,
GNA15, MIR1229, G0S2, SNHG15, MACC1, STX11, PTPN1, MRPS7, BMF-AS1, LASP1, PRSS8, MIR4648, IQCN, MBNL1, RNF135, BID, LINC00528, CLN3, MIR619, DUSP5, MCEMP1, ACAA1, DSCAML1, LTC4S, FOSL1,
OAZ1, CD300LB, VIM, JSRP1, ATG16L2, LINC01890, PLEKHG6, RHOA-IT1, FOXO3, RAB13, SECTM1, LINC01816, IL1RN, GSN-AS1, STK40, SSH1, RN7SL288P, FCER1G, VAV1, FMNL1, ANGPTL6, H2AX, ZNF213, ANXA2, MT1M,
TRAPPC5, CMKLR1, SLC16A6, B9D2, EIF1, CD180, GNG8, IRF9, PPAN-P2RY11, SBF2, PPAN, LMAN1L, APOBR, MIR6750, RNU5E-6P, TBC1D22A, PLEKHA4, SMAD3, APOL4, ZBTB35, TMEM44-AS1, TUT1, PSME2, RNA5SP383, CBLC,
GBP5, KCNIP1, PCBP1, H2AC7, RN7SL174P, DAO, RNF31, H2BC7, H3C4, SNORD105, PLEKHO2, RETN, PLK3, VIM-AS1, LYL1, STX6, S1PR4, MAP3K11, RASSF3, LINC01800, CAPZB, MIR152, TMCO6, DPAGT1, NEK8,
MBP, TTYH3, GNGT2, TRIM25, PCNX3, RNU7-181P, FXYD2, LGALS3, IER5, AURKB, MIR5094, RAB5C, HJV, TUSC2, ABI3, IFI30, DUSP10, TLCD1, TRAF3IP3, LINC02580, BMF, SNORD105B, CYBB, ATOSB, GRN,
TMEM151B, ZNF672, COPZ2, ACP5, WDR74, RNU2-2, YWHAG, SLC2A6, NR4A2, SNORD3J, NBEAL2, H4C5, CTSD, NR1H3, SNORD4B, HPN, ACP2, IRF2BP1, HCFC1, LINC01977, RN7SL499P, LTA4H, SNORD42A, CDKN1A, FASTK,
UBE2L6, TMC6, GTF2I, TMEM187, INPP5D, RASSF1-AS1, SQOR, TMUB1, SMAP2, P2RY11, MIR3174, SSH3, MAP7D1, LINC00309, CDT1, MIR7703, PANDAR, TRAPPC3, SNORD4A, MS4A7, HYAL2, MIR5194, MS4A14, PERM1, NAIF1,
C10orf55, SLC25A25, MYO9B, RN7SL2, ZNF865, SRSF5, SIRPB2, KCNC3, HAUS8, NRP2, TRIM8, HCFC1-AS1, RN7SL197P, PLAUR, GSAP, HNRNPF, MIR4669, RN7SL402P, EMC9, RNU6-1238P, ITGB7, AGAP3, DIAPH1, NFAM1, CCRL2,
CEMP1, LDLR, SLCO4A1, LTBP3, CD63, KIAA0513, BATF3, CLDN7, PIEZO1, IRF2, GNS, SNORD42B, RNU6-128P, RALGDS, FBXL14, SSTR3, CCDC97, RNU6-792P, PRSS53, MT1A, ART3, PRPF19, ZNF710, HEXIM1, RDH5,
MRPL24, CCDC12, PKM, ARF6, SFXN3, PSME1, RASSF1, PDLIM2, UVRAG, PDZD7, CDK5, MIR3178, CD7, RN7SKP193, TMC8, ZMYND10-AS1, SCIMP, PARP14, CATIP-AS2, CD300E, CTSW, KLF10, TAGAP, EEF1AKMT3, IL4R,
MIR7850, SGCA, RPL23A, CA5A, ADORA3, RNU6-340P, MIR6872, IL13RA1, PLSCR1, RNU5D-1, SIGLEC10, WTAP, RN7SL121P, DENND2D, PRKCB, ISYNA1, MTHFD2, SLC25A39, CYP27B1, PRKACA, CD40, EEF2K, BAHCC1, METTL1, RHBDD2,
MIR548C, MIR181C, STX5, CYREN, NLRC5, LYN, SLC4A2, HPCAL1, ZNF526, DEDD2, ANKRD22, ACTR3, RASSF2, TAGLN2, DLGAP1-AS2, LINC01348, RN7SL466P, CDC42EP2, MIR181D, SENCR, BCL2A1, IFNGR2, STRN4, ASGR2, KLF2,
RALB, IL6R-AS1, FKRP, FBXL18, RAB34, FRMD8, EDEM1, CAPG, SH2D6, MIDEAS, LRFN3, RN7SL513P, SNORD83B, H4C4, TGM1, HEXIM2, CD82, TBC1D14, KLHL6, CAPN10-DT, CAPN10, CATIP, DHH, TRMT112, PRDX5,
LINC01273, TNFSF9, C9orf72, KAZALD1, PTGER4, RNU6-118P, AGTRAP, APOL2, AEN, LINC02132, APRT, RNU6-1005P, ITGA7, ITPR1, BLOC1S1, RN7SL619P, PRCC, DLGAP1-AS1, RNU6-196P, FITM1, LGALS2, ITPR1-DT, MIR548AC, C11orf68, SNORD96A,
DRAP1, RNU4ATAC15P, CFAP45, MIR4259, FIZ1, HK2, REC8, SPEN, H4C8, COASY, HMGA1, SLC15A4, MIR3202-1, CDC42BPG, SYK, LINC00173, HCG11, CD52, ADAM8, SLC9A8, SNORA74B, LINC00324, PRAM1, RN7SL752P, ACOT9,
CXCL9, IGFLR1, ZNF775, ELF4, ITGA5, PPFIBP2, GADD45B, NDUFS8, SMCO4, MANBAL, NR1H2, APBB3, ATP6V1B2, P2RY6, MTA2, RIPOR1, MIR1827, IL6R, TNK2-AS1, UBXN11, DCST1-AS1, OVCA2, C5AR2, CHI3L2, AOAH,
IZUMO4, SMCHD1, PELP1, CD300C, SLC30A1, DUSP12, TMEM138, METTL9, CYB561A3, SLC35A4, MAF1, PRR34-AS1, CYRIB, MIRLET7BHG, SNORD95, NXF1, SASH3, PGD, RHOT2, HLX-AS1, PDLIM7, PRR34, TBL3, ANO8, MIR7113,
GTPBP3, MOB3A, ZNF263, LINC00921, ZMIZ1, SNORD83A, MIR6835, RNU6-968P, HLX, SCYL1, MIR6749, PSTPIP1, LINC00899, TK1, RNF151, CCL11, STUB1, STK10, VMO1, MIR4691, SNORA78, COPG1, SNHG9, MIR4740, RPS2,
AFMID, LSP1, ARRDC2, TULP2, DENND3, IQGAP1, S100A10, SIRPA, LINC01960, POPDC2, ZMYND10, LOXL3, MIR3620, DOK3, SLC25A37, PRDM1, EFEMP2, RN7SL66P, ALDH3B1, MTX1, RHBDL1, SERTAD1, ZNF524, PEAK3, MIR6831,
SLC68A1, NR4A3, PSENEN, FAM78A, ZMIZ1-AS1, NR4A1, TLR10, ARF1, LINC02539, HAPSTR1, LINC01730, SERTAD3, ARHGDIB, JMJD8, C2orf68, SLC7A6, INTS1, U2AF1L4, MB, THBS3, S100A2, ZNF414, MIR326, IL10, MYOF,
VPS9D1, SNORA64, NUCB1, ZNF276, RPS27, PPP1R13L, MLX, MIR29B2, MAN2A2, ISG20L2, TNFRSF4, GPR35, LYZ, CMIP, CCR7, CEP295NL, SEMA6B, POLR1G, CAMTA2, ZC3HAV1L, TMEM121B, KCNH4, KMT2B, SNX17, EIF2B4,
SNORA10, NCOA7, ANXA1, CDK4, PIM2, CLCN6, TNFSF8, RNY1P10, SARAF, CCL1, GPR141, CD72, EPDR1, IRF5, METTL25B, IL2RA, PILRA, CYC1, BCL11A, H2BC8, LINC01664, MLF2, RNU6-390P, WDR90, TMEM140,
NAA25, LMNA, DDIT4-AS1, H2AC8, ENO2, PAGR1, HSD17B1, WDR97, PYGO2, PLEKHG3, MIRLET7G, DUSP2, ADA, MTHFR, GGA1, ZDHHC7, NCOR2, PTMS, BEST1, DDIT4, MOB1A, SLC18A1, LSM10, ADAM19, PRRT2,
SHARPIN, CDKN1B, HCFC1R1, THOC6, C3AR1, SIGLEC11, CD58, ODAD1, MIR6782, TNFRSF18, B4GALT3, GK, MIR29C, PNPLA2, SHFL, MARCHF9, IFITM1, TNS3, LEPROTL1, DNMT1, RNU6ATAC7P, S1PR2, ALCAM, LAG3, MIR4688,
C3orf18, DOK1, LINC01619, BAZ2A, EML3, CAMK2G, IER5L, MEFV, HMBS, EMILIN2, TMEM185B, MKNK2, PGPEP1, RAB7B, ROM1, EMP3, CCNL1, MIR3198-1, GLTPD2, MAP1LC3B2, ATP13A3-DT, INAFM1, NPAS4, CEBPA, RAB8A,
TRAFD1, STARD10, TMEM268, TINF2, EIF3G, RGS16, OXSR1, MVP, GPR107, MEX3A, IFITM3, MIR4322, CYB561D2, HSD11B1, PLXNC1, MYCBP2, TCIRG1, C1QTNF6, CD86, YY1, MX1, DBP, PHOSPHO1, NPRL2, ZGLP1,
NDUFB10, SNORD22, DTX4, ABR, MIR193A, WDR24, CXCL11, CEBPA-DT, SLC25A45, ABHD8, RNU6-1180P, LINC01852, TSFM, KCNA2, LIMD2, APOLD1, FYTTD1, HSPB9, ADAM15, DDA1, MKNK1, AKIRIN2, KAT2A, APOA2, MIR6738,
ARAP1, MOB3C, ZNF627, SNORA52, ATXN7L3, AATBC, NRL, UNC93B1, ZCCHC2, MCM5, MIR4470, FNBP1, ELOF1, NOXO1, GFER, PRPSAP1, ATF4, SNORD30, PLD1, FES, GPX3, PIDD1, CCM2, RPLP2, ASPH,
QKI, TENT5A, CAHM, RRP1, SNORA70, NFIL3, FKBP5, NUPR1, BTG1, SAMD1, TBC1D10C, C8orf58, GPR18, STAT5A, DCAF11, DENND4A, LIN37, RPL13A, MIR4690, CCR1, TMEM120A, NSFL1C, ARMH1, POLR3GL, CLDN6,
LATS2, FCHSD2, TNK2, NFKBIZ, ADCY4, JAML, PLXNB2, ANKRD34A, TMEM53, DNAJC5, LRG1, FANCG, SIPA1, RPL18, B3GAT3, RNA5SP146, DGKZ, FURIN, SNORD32A, RN7SL346P, SOS1, SPHK2, RGS14, TGFBI, RNU6-502P,
FNDC11, LINC00996, IK, SNORD33, MAZ, ACOD1, ARL6IP5, SNORD28, SNORD34, SNORD35A, SRMS, MYO1A, MATCAP1, GPAA1, PLEK, ARL2, MIR2116, TUBB4B, MIR4321, ARL2-SNX15, TLNRD1, LINC02298, SIT1, C1orf35, EMD,
PARP15, PARP9
